positive regulation of programmed cell death
Sus scrofa, Gene Ontology annotations

Any process that activates or increases the frequency, rate or extent of programmed cell death, cell death resulting from activation of endogenous cellular processes.

Identifier: GO:0043068
Synonyms: up regulation of programmed cell death; up-regulation of programmed cell death; upregulation of programmed cell death
Parent terms: is a regulation of programmed cell death; is a positive regulation of cellular process
Regulates: positively regulates programmed cell death
Child terms with annotated genes: induction of programmed cell death (1); positive regulation of apoptotic process (268); positive regulation of programmed necrotic cell death (4); positive regulation of ferroptosis (8); positive regulation of hydrogen peroxide-mediated programmed cell death (1); positive regulation of autophagic cell death (1)
Aspect: biological process
Evidence codes: IBA biological aspect of ancestor; IEA electronic annotation; ISS sequence or structural similarity

Genes annotated directly (2):
- HTATIP2 (HIV-1 Tat interactive protein 2): involved in, IBA
- SARM1 (sterile alpha and TIR motif containing 1): involved in, ISS

Genes annotated directly: involved in, IEA (5):
AIFM1, BNIP3, LRRK2, RIPK1, TNF

Further genes annotated to more specific terms (275):
RBM5, SFRP4, FOXO3, NEURL1, RGCC, FIS1, KLHL17, F2R, DIABLO, E2F1, STK4, CASP2, RNF122, PHLDA1, DDX3X, TP53BP1, ADRB1, ADRB2, DLC1, LATS2, ANXA1, BAK1, NGFR, UTP11, TMEM164,
TMC8, NUPR1, PMAIP1, NLRP2B, STK3, DAPK1, F1SV36, MTCH1, CLIP3, SCRIB, LAMP2, HOXA5, BIN1, WNT5A, INHBA, MSX1, BMF, MIR92A-1, PHLDA3, RAPGEF2, MELK, ACSL4, SFPQ, EMILIN2, RHOA,
A0A5G2QRP7, MYC, PCSK9, TP53, PTRH2, HTT, GADD45A, TGFBR1, BECN1, SOD1, TLE5, LOC100737977, MCU, NEUROD1, TFPT, SPDEF, AIFM2, LTB, PHLDA2, SLC27A4, MAP3K20, CTNNB1, TFAP2B, CIDEB, RIPK3,
SOX4, CASP1, TGFB1, IL12A, PTGIS, BCAP31, ATF3, CSRNP3, NOTCH1, IGFBP3, GSK3A, PAWR, BCL10, BNIP3L, SCIN, ZNF268, BCL2L2, MEF2C, TRIM35, ABL1, BARD1, ZNF622, NKX3-1, RACK1, PRR7,
DUSP6, FAM162A, CCAR2, MLLT11, FAS, BCL2L14, CASP8, AGT, LOC641352, STK17B, CCL3L1, GZMA, NCOA1, GPLD1, KDSR, A0A287AS79, OMA1, RBCK1, HSPD1, GSDME, UBE2Z, STK17A, PLA2G1B, AGTR2, SFRP1,
SPHK2, CD274, TNFRSF1A, FOXO1, SAV1, FADD, SMPD1, FOXL2, BCL2L1, THBS1, MYBBP1A, WNT10B, CLU, CYLD, BACE1, CYP1B1, TRAF7, RPS3, TCTN3, CASP14, JMY, STYXL1, MFN2, PLCG1, EEF1E1,
SOD2, CASP10, TRAF2, NCK1, RNPS1, ITPR1, IL12B, RIPK2, ADIPOQ, DAPK3, BBC3, RRP1B, SP1, MNDA, PRELID1, STPG1, TRIM39, ING5, ATF4, BAX, CRADD, CTLA4, TNFSF11, CDKN2A, OLFM1,
IRF5, PDCD5, LAPTM5, ECSCR, SMURF2, ACRBP, BCL2L11, FOXA1, PRKCI, IL6, ZC3H8, IFNB1, CASP7, CALHM2, HRG, TNFRSF12A, HDAC3, TOP2A, CTSD, MTCH2, LCK, CASP6, CASP9, CASP3, CCL2,
IFIT2, TNFSF12, PML, RPL26, PPID, HTRA1, HRK, TLR6, DHCR7, SIK1, DAB2IP, DNAJA1, IDO1, TNFRSF1B, TGM2, FASLG, TP63, PIK3CB, PIK3CD, DDX20, BAD, MAP3K10, SIRT2, F1SV37, TGFB2,
WT1, ATM, LTA, PAK2, POU2F2, CD40LG, KCTD10, TFAP4, NET1, PERP, ADAMTSL4, HTRA2, IP6K2, ATF6, HSPA8, SFRP2, E2F3, TNFAIP8, NACC2, LOC100624226, USP27X, UBD, STAT1, IFNG, VNN1,
G0S2, WWOX, BID, PIAS4, PIP5KL1, CD40, BCL2L10, BCLAF1, F3, A0A8W4FFE5, ZBP1, TLR4, FBXW7, LATS1, SAP18, SLIT2, RNF183, SIAH1, PRNP, DCUN1D3, FAP, S100A8, BOK, PLA2R1, MAP3K5
